Organism: Homo sapiens
Source: Harmonizome dataset GO Biological Process Annotations 2023
Set type: biological process
Association: gene-biological process associations from curated gene annotations
Measurement: association by literature curation

Genes (112):
- ADAM17 (ADAM metallopeptidase domain 17)
- ADAMTSL2 (ADAMTS like 2)
- ARID4A (AT-rich interaction domain 4A)
- ARID4B (AT-rich interaction domain 4B)
- ASPN (asporin)
- BAMBI (BMP and activin membrane bound inhibitor)
- BCL9 (BCL9 transcription coactivator)
- BCL9L (BCL9 like)
- BMP2 (bone morphogenetic protein 2)
- BRMS1 (BRMS1 transcriptional repressor and anoikis regulator)
- BRMS1L (BRMS1 like transcriptional repressor)
- CAPN5 (calpain 5)
- CAV1 (caveolin 1)
- CD109 (CD109 molecule)
- CDKN1C (cyclin dependent kinase inhibitor 1C)
- CDKN2B (cyclin dependent kinase inhibitor 2B)
- CIDEA (cell death inducing DFFA like effector a)
- CILP (cartilage intermediate layer protein)
- CITED1 (Cbp/p300 interacting transactivator with ED-rich tail 1)
- CITED2 (Cbp/p300 interacting transactivator with ED-rich tail 2)
- CREBBP (CREB binding lysine acetyltransferase)
- DAB2 (DAB adaptor protein 2)
- DAND5 (DAN domain BMP antagonist family member 5)
- DKK3 (dickkopf Wnt signaling pathway inhibitor 3)
- EID2 (EP300 interacting inhibitor of differentiation 2)
- EMILIN1 (elastin microfibril interfacer 1)
- ENG (endoglin)
- EP300 (EP300 lysine acetyltransferase)
- FAM89B (family with sequence similarity 89 member B)
- FKBP1A (FKBP prolyl isomerase 1A)
- FLCN (folliculin)
- FOLR1 (folate receptor alpha)
- GIPC1 (GIPC PDZ domain containing family member 1)
- HDAC1 (histone deacetylase 1)
- HDAC2 (histone deacetylase 2)
- HIPK2 (homeodomain interacting protein kinase 2)
- HSP90AB1 (heat shock protein 90 alpha family class B member 1)
- HSPA1A (heat shock protein family A (Hsp70) member 1A)
- HTRA4 (HtrA serine peptidase 4)
- IL17F (interleukin 17F)
- IL17RD (interleukin 17 receptor D)
- ING1 (inhibitor of growth family member 1)
- ING2 (inhibitor of growth family member 2)
- ITGA3 (integrin subunit alpha 3)
- LATS1 (large tumor suppressor kinase 1)
- LATS2 (large tumor suppressor kinase 2)
- LDLRAD4 (low density lipoprotein receptor class A domain containing 4)
- LEMD3 (LEM domain containing 3)
- LRG1 (leucine rich alpha-2-glycoprotein 1)
- LTBP4 (latent transforming growth factor beta binding protein 4)
- MEN1 (menin 1)
- MTMR4 (myotubularin related protein 4)
- NKX2-1 (NK2 homeobox 1)
- NREP (neuronal regeneration related protein)
- OGT (O-linked N-acetylglucosamine (GlcNAc) transferase)
- PALS1 (protein associated with LIN7 1, MAGUK p55 family member)
- PBLD (phenazine biosynthesis like protein domain containing)
- PDPK1 (3-phosphoinositide dependent protein kinase 1)
- PEG10 (paternally expressed 10)
- PIN1 (peptidylprolyl cis/trans isomerase, NIMA-interacting 1)
- PMEPA1 (prostate transmembrane protein, androgen induced 1)
- PPARA (peroxisome proliferator activated receptor alpha)
- PPARG (peroxisome proliferator activated receptor gamma)
- PPM1A (protein phosphatase, Mg2+/Mn2+ dependent 1A)
- PRDM16 (PR/SET domain 16)
- RBBP4 (RB binding protein 4, chromatin remodeling factor)
- RBBP7 (RB binding protein 7, chromatin remodeling factor)
- RNF111 (ring finger protein 111)
- SAP30 (Sin3A associated protein 30)
- SAP30L (SAP30 like)
- SDCBP (syndecan binding protein)
- SF3B3 (splicing factor 3b subunit 3)
- SIN3A (SIN3 transcription regulator family member A)
- SINHCAF (SIN3-HDAC complex associated factor)
- SIRT1 (sirtuin 1)
- SKI (SKI proto-oncogene)
- SKOR2 (SKI family transcriptional corepressor 2)
- SLC2A10 (solute carrier family 2 member 10)
- SMAD2 (SMAD family member 2)
- SMAD3 (SMAD family member 3)
- SMAD4 (SMAD family member 4)
- SMAD6 (SMAD family member 6)
- SMAD7 (SMAD family member 7)
- SMURF1 (SMAD specific E3 ubiquitin protein ligase 1)
- SMURF2 (SMAD specific E3 ubiquitin protein ligase 2)
- SNW1 (SNW domain containing 1)
- SNX25 (sorting nexin 25)
- SNX6 (sorting nexin 6)
- SOX11 (SRY-box transcription factor 11)
- SPRED1 (sprouty related EVH1 domain containing 1)
- SPRED2 (sprouty related EVH1 domain containing 2)
- SPRED3 (sprouty related EVH1 domain containing 3)
- SPRY1 (sprouty RTK signaling antagonist 1)
- SPRY2 (sprouty RTK signaling antagonist 2)
- STK11 (serine/threonine kinase 11)
- STRAP (serine/threonine kinase receptor associated protein)
- STUB1 (STIP1 homology and U-box containing protein 1)
- SUDS3 (SIN3A corepressor complex component SDS3)
- TET1 (tet methylcytosine dioxygenase 1)
- TGFB1 (transforming growth factor beta 1)
- TGFB1I1 (transforming growth factor beta 1 induced transcript 1)
- THBS1 (thrombospondin 1)
- TNXB (tenascin XB)
- TRIM33 (tripartite motif containing 33)
- VASN (vasorin)
- VEPH1 (ventricular zone expressed PH domain containing 1)
- WFIKKN1 (WAP, follistatin/kazal, immunoglobulin, kunitz and netrin domain containing 1)
- WFIKKN2 (WAP, follistatin/kazal, immunoglobulin, kunitz and netrin domain containing 2)
- ZBTB7A (zinc finger and BTB domain containing 7A)
- ZEB2 (zinc finger E-box binding homeobox 2)
- ZNF451 (zinc finger protein 451)
- ZNF703 (zinc finger protein 703)

Gene set: regulation of transforming growth factor beta receptor signaling pathway
Any process that modulates the frequency, rate or extent of activity of any TGF-beta receptor signaling pathway. (Gene Ontology, GO_0017015)
Link: http://amigo.geneontology.org/amigo/term/GO_0017015
